# PMC2733092__F4

Organism: Homo sapiens
Source: Harmonizome dataset PFOCR Pathway Figure Associations 2024
Set type: pathway
Association: protein-pathway associations extracted from figures in published literature
Measurement: association by literature curation

Intersection sets of the differentially expressed miRNAs constitute complex interaction networks.A Venn diagram illustrating the production of intersection sets from three miRNA target prediction algorithms (Pathway Figure Optical Character Recognition, )

Genes (11):
- BMP4 (bone morphogenetic protein 4)
- SOX6 (SRY-box transcription factor 6)
- MYOD1 (myogenic differentiation 1)
- RUNX2 (RUNX family transcription factor 2)
- VEGFA (vascular endothelial growth factor A)
- SOX9 (SRY-box transcription factor 9)
- PBX1 (PBX homeobox 1)
- RFX1 (regulatory factor X1)
- MYC (MYC proto-oncogene, bHLH transcription factor)
- PGF (placental growth factor)
- PPARG (peroxisome proliferator activated receptor gamma)

Study: PMC2733092
Link: https://pfocr.wikipathways.org/figures/PMC2733092__F4.html
